# GO0005004 gpi linked ephrin receptor activity

Organism: Homo sapiens
Source: miEAA, miRWalk GO mature

microRNAs (19):
- hsa-miR-10a-5p
- hsa-miR-10b-5p
- hsa-miR-125b-5p
- hsa-miR-130b-3p
- hsa-miR-132-3p
- hsa-miR-181a-5p
- hsa-miR-196a-5p
- hsa-miR-21-5p
- hsa-miR-320a-3p
- hsa-miR-331-3p
- hsa-miR-335-5p
- hsa-miR-34a-5p
- hsa-miR-361-5p
- hsa-miR-455-3p
- hsa-miR-505-3p
- hsa-miR-615-3p
- hsa-miR-758-3p
- hsa-miR-92a-3p
- hsa-miR-93-5p
